Organism: Mus musculus
Source: Mouse Genome Informatics, Mammalian Phenotype annotations of single-gene genotypes

Genes whose perturbation gives this phenotype (1):
- Sh3pxd2b (SH3 and PX domains 2B): Sh3pxd2b<Gt(GST_1527_E5)Lex>/Sh3pxd2b<Gt(GST_1527_E5)Lex> PMID:20137777

Phenotype: abnormal iliac crest morphology
any structural anomaly of the superior border of the wing of ilium and the superolateral margin of the greater pelvis; it runs from the anterior superior iliac spine to the posterior superior iliac spine; many of the important abdominal and core muscles are attached to the iliac crest
Identifier: MP:0030853
Parent terms: is a abnormal ilium morphology
